# polar nucleus

Organism: Arabidopsis thaliana
Source: Gene Ontology annotations
Aspect: cellular component
Evidence codes: IBA biological aspect of ancestor; IDA direct assay; IMP mutant phenotype

Either of two nuclei located centrally in a flowering plant embryo sac that eventually fuse to form the endosperm nucleus.

Genes annotated directly (9):
- AGL61 (AGAMOUS-like 61): located in, IDA PMID:18713950
- AGL80 (AGAMOUS-like 80): located in, IDA PMID:18713950
- AT1G32585 (VQ motif-containing protein-like protein): is active in, IBA
- AT1G32610 (hydroxyproline-rich glycoprotein family protein): is active in, IBA
- AT5G46780 (VQ motif-containing protein): is active in, IBA
- DME (HhH-GPD base excision DNA repair family protein): located in, IDA PMID:12150995
- FIE (Transducin/WD40 repeat-like superfamily protein): located in, IDA PMID:10962025
- IKU1 (VQ motif-containing protein): is active in, IBA | located in, IDA PMID:20545893
- MED21 (mediator 21): located in, IMP PMID:19286969

Identifier: GO:0043078
Parent terms: is a megasporocyte nucleus
